Organism: Mus musculus
Source: singleCellBase
Tissue: Hippocampus

Markers, PMID 29724792 (1):
- Slc1a3 (solute carrier family 1 (glial high affinity glutamate transporter), member 3)

Markers, PMID 32341542 (4):
Aldoc Gfap Glul Slc1a3

Markers, PMID 32726626 (4):
- Gfap (glial fibrillary acidic protein)
- Apoe (apolipoprotein E)
- Slc1a2 (solute carrier family 1 (glial high affinity glutamate transporter), member 2)
- Aqp4 (aquaporin 4)

Markers, PMID 33084572 (5):
Fh12, Neurod2, Nrgn, Nrn1, Slc17a7

Cell type: Astrocytes, Hippocampus
Papers: bigSCale:an analytical framework for big-scale single-cell data | Bidirectional perisomatic inhibitory plasticity of a Fos neuronal network | In Vivo Chimeric Alzheimer Disease Modeling of Apolipoprotein E4 Toxicity in Human Neurons | Developmental, cellular, and behavioral phenotypes in a Mouse model of congenital hypoplasia of the dentate gyrus
